abnormality of higher mental function
Homo sapiens, Harmonizome dataset HPO Gene-Disease Associations

Cognitive, psychiatric or memory anomaly. (Human Phenotype Ontology, HP_0011446)

Link: http://compbio.charite.de/hpoweb/showterm?id=HP:0011446
Set type: phenotype
Association: gene-phenotype associations by mapping disease genes to disease phenotypes
Measurement: association by data aggregation

Genes (1166):
A2ML1, AAAS, AARS2, AASS, ABAT, ABCA12, ABCA4, ABCA5, ABCB7, ABCC8, ABCC9, ABCD1, ABCD4, ABHD12, ACADM, ACADS, ACADSB, ACADVL, ACOX1, ACSL4, ACTA2, ACTB, ACTG1, ACVR1, ADA2,
ADAMTS10, ADAMTS13, ADAMTS2, ADAMTSL2, ADAR, ADCY5, ADK, ADRA2B, AFG3L2, AGA, AGGF1, AGL, AGPAT2, AGTR2, AHI1, AIFM1, AIP, AIPL1, AKT1, ALDH18A1, ALDH3A2, ALDH5A1, ALDH7A1, ALDOB, ALG1,
ALG12, ALG13, ALG2, ALG3, ALG6, ALG9, ALMS1, ALOX12B, ALS2, ALX4, AMER1, AMMECR1, AMN, AMT, ANK1, ANKRD11, ANOS1, AP1S2, AP4B1, APOE, APP, APTX, AR, ARG1, ARHGAP31,
ARHGEF6, ARID1A, ARID1B, ARL13B, ARL2BP, ARL6, ARSA, ARVCF, ARX, ASAH1, ASCL1, ASL, ASPA, ASS1, ASXL1, ATCAY, ATM, ATN1, ATP10A, ATP13A2, ATP1A2, ATP1A3, ATP2B3, ATP6V0A2, ATP7A,
ATP7B, ATP8A2, ATR, ATRIP, ATRX, ATXN1, ATXN10, ATXN2, ATXN3, ATXN7, ATXN8, ATXN8OS, AUH, AVP, B3GALNT2, B3GALT6, B3GLCT, B3GNT1, B4GALNT1, B9D1, BAZ1B, BBIP1, BBS1, BBS10, BBS12,
BBS2, BBS4, BBS5, BBS7, BBS9, BCKDHA, BCKDHB, BCOR, BCR, BCS1L, BDNF, BEAN1, BEST1, BIN1, BLM, BMP2, BMP4, BOLA3, BRAF, BRCA2, BRIP1, BSCL2, BTD, BUB1, BUB1B,
BUB3, C12orf57, C19orf12, C4A, C9orf72, CA2, CA4, CA5A, CA8, CACNA1A, CACNB4, CAMKMT, CAMTA1, CANT1, CASK, CASR, CAV1, CBS, CC2D1A, CC2D2A, CCBE1, CCDC22, CCDC78, CD96, CDC6,
CDH23, CDHR1, CDKL5, CDT1, CEP152, CEP164, CEP290, CEP41, CEP57, CERKL, CFAP418, CHCHD10, CHD7, CHKB, CHL1, CHMP1A, CHMP2B, CHN1, CHRM3, CHRNA1, CHRNA7, CHRNB1, CHRND, CHRNE, CHRNG,
CHST14, CIB2, CISD2, CLCF1, CLCN7, CLIP2, CLMP, CLN3, CLN5, CLN6, CLN8, CLPP, CLRN1, CNGA1, CNGB1, CNTN2, CNTN4, CNTNAP2, COASY, COG6, COL18A1, COL2A1, COL3A1, COL4A1, COLQ,
COMT, COQ2, COX10, COX15, COX7B, CP, CPAP, CPLANE1, CPOX, CPS1, CPT1A, CPT2, CRB1, CRBN, CRKL, CRLF1, CRPPA, CRX, CSF1R, CSPP1, CST3, CSTB, CTC1, CTDP1, CTNND2,
CTNS, CTSA, CTSF, CTSH, CTSK, CUBN, CUL4B, CYFIP1, CYP24A1, CYP27A1, CYP2U1, CYP4F22, CYP7B1, DARS2, DBT, DCAF17, DCTN1, DCX, DDHD2, DHCR24, DHCR7, DHDDS, DIS3L2, DISC2, DKC1,
DLAT, DLD, DLG3, DLL3, DMD, DMPK, DNAJC5, DNAJC6, DNMT1, DNMT3B, DOCK6, DOLK, DPAGT1, DPM1, DPYD, DPYS, DSE, DSG4, DUOX2, DUOXA2, DUSP6, DYM, ECE1, ECM1, EDA,
EDN3, EDNRB, EEF2, EFNB1, EFTUD2, EHMT1, EIF2AK3, EIF2B1, EIF2B2, EIF2B3, EIF2B4, EIF2B5, ELN, ELOVL4, ELOVL5, EMG1, EMX2, EOGT, EPG5, EPHX1, EPM2A, ERCC1, ERCC2, ERCC4, ERCC5,
ERCC6, ERCC8, ERF, ERLIN2, ESCO2, ETFA, ETFB, ETFDH, EVC, EVC2, EXOSC3, EXT1, EXT2, EYA1, EYS, EZH2, FA2H, FAM161A, FAM20A, FANCA, FANCB, FANCC, FANCD2, FANCE, FANCF,
FANCG, FANCI, FANCL, FANCM, FAT4, FBN1, FBP1, FBXO7, FEZF1, FGD1, FGF14, FGF17, FGF23, FGF8, FGFR1, FGFR2, FGFR3, FH, FIG4, FKRP, FKTN, FLI1, FLII, FLNA, FLNB,
FLRT3, FMR1, FNBP4, FOS, FOXE1, FOXG1, FOXI1, FOXP2, FOXRED1, FRAS1, FREM2, FSCN2, FTL, FTSJ1, FUCA1, FUS, FXN, GABRD, GALC, GALT, GAN, GATA2, GATA4, GBA1, GBA2,
GBE1, GCDH, GCH1, GCK, GCSH, GDF3, GDF5, GDF6, GDI1, GDNF, GHR, GJA1, GJB1, GJB2, GJB3, GJB4, GJB6, GJC2, GK, GLA, GLB1, GLDC, GLI3, GLRA1, GLRB,
GLUD1, GM2A, GMPPB, GNA11, GNAL, GNAQ, GNAS, GNPTAB, GNPTG, GNS, GORAB, GP1BB, GPC3, GPC4, GPC6, GPHN, GRIN2A, GRIP1, GRM1, GRN, GSS, GTF2I, GTF2IRD1, GUCA1B, GUCY2D,
GUSB, H19, HADH, HARS2, HBA1, HBA2, HCCS, HCFC1, HCRT, HDAC4, HDAC6, HDAC8, HEPACAM, HES7, HESX1, HEXA, HEXB, HFE, HGSNAT, HHAT, HIRA, HLA-B, HLA-DQB1, HLA-DRB1, HLCS,
HMBS, HMGA2, HMGCL, HNF1B, HPRT1, HRAS, HS6ST1, HSD17B10, HSD17B4, HSPG2, HTRA1, HTT, HYCC1, IDH3B, IDUA, IFIH1, IFT140, IFT172, IFT27, IGBP1, IGF1R, IGF2, IKBKG, IL10, IL12B,
IL12RB2, IL17RD, IL1RAPL1, IL23R, IMPDH1, IMPG2, INPP5E, INSR, INVS, IQCB1, IQSEC2, IRF6, ITGA7, ITM2B, ITPR1, IVD, IYD, JAK2, JPH3, KANSL1, KAT6B, KCNA1, KCNAB2, KCNC3, KCND3,
KCNE5, KCNJ10, KCNJ13, KCNJ8, KCNQ1OT1, KCNQ2, KCNQ3, KCNT1, KCTD7, KDM5C, KDM6A, KIF11, KIF1C, KIF22, KIF4A, KIF7, KIFBP, KISS1R, KIT, KIZ, KLHL7, KMT2D, KRAS, KRT16, KRT17,
KRT18, KRT6A, KRT6B, KRT8, KRT81, KRT83, KRT86, L1CAM, L2HGDH, LAMA1, LAMP2, LARGE1, LARS2, LCA5, LEMD3, LETM1, LFNG, LHX1, LHX3, LHX4, LIG4, LIMK1, LINS1, LIPA, LIPN,
LMBRD1, LMNA, LMNB1, LMNB2, LRAT, LRP2, LRP5, LRRK2, LTBP2, LYRM7, LYST, LZTFL1, MAGT1, MAK, MAN2B1, MANBA, MAOA, MAP2K1, MAP2K2, MAPK1, MAPT, MARS2, MATR3, MBD5, MBTPS2,
MC2R, MCCC1, MCOLN1, MCPH1, MECP2, MED12, MEF2C, MEFV, MEIS2, MEOX1, MERTK, MESP2, MFN2, MFSD8, MGAT2, MGME1, MGP, MID2, MIPOL1, MKKS, MKS1, MLH1, MLX, MLYCD, MMAA,
MMAB, MMACHC, MMADHC, MMUT, MOG, MPDU1, MPL, MPST, MRE11, MRPS16, MSH2, MSH6, MT-CO1, MT-CO2, MT-CO3, MT-ND1, MT-ND4, MT-ND5, MT-ND6, MT-TF, MT-TH, MT-TK, MT-TL1, MT-TP, MT-TQ,
MT-TS1, MT-TS2, MT-TW, MTFMT, MTO1, MTPAP, MTRFR, MTRR, MUSK, MVK, MYD88, MYH3, MYO5A, MYO7A, MYOT, NAA10, NAGA, NAGLU, NAGS, NBN, NDE1, NDP, NDUFA1, NDUFA10, NDUFA11,
NDUFA12, NDUFA2, NDUFA9, NDUFAF1, NDUFAF2, NDUFAF3, NDUFAF4, NDUFAF5, NDUFAF6, NDUFB3, NDUFB9, NDUFS1, NDUFS2, NDUFS3, NDUFS4, NDUFS6, NDUFS7, NDUFS8, NDUFV1, NDUFV2, NECTIN1, NEK2, NELFA, NEU1, NEXMIF,
NF1, NFIX, NFU1, NHLRC1, NHP2, NHS, NIPAL4, NIPBL, NKX2-1, NKX2-5, NMNAT1, NOD2, NOP10, NOP56, NOTCH1, NOTCH2, NOTCH3, NPC1, NPC2, NPHP1, NPHP3, NPHP4, NR2E3, NR4A2, NRAS,
NRL, NRTN, NSD1, NSD2, NSDHL, NSMF, NSUN2, NTNG1, NTRK1, NUBPL, OCA2, OCRL, OFD1, OGDH, OPA3, OPHN1, OPTN, ORC1, ORC4, ORC6, OTC, OTX2, P2RY11, PABPN1, PAFAH1B1,
PAH, PAK3, PALB2, PANK2, PAX1, PAX3, PAX6, PAX8, PCARE, PCCA, PCCB, PCDH15, PCNA, PCNT, PDE11A, PDE4D, PDE6A, PDE6B, PDE6D, PDE6G, PDE8B, PDGFB, PDGFRB, PDHA1, PDYN,
PEPD, PEX1, PEX10, PEX11B, PEX12, PEX13, PEX14, PEX16, PEX19, PEX2, PEX26, PEX3, PEX5, PEX6, PEX7, PFN1, PGM3, PHF21A, PHF6, PHF8, PHOX2B, PHYH, PIEZO2, PIGL, PIGV,
PIK3CA, PIK3R1, PIK3R5, PINK1, PLA2G6, PLEC, PLP1, PMS2, PNKD, PNPLA6, POLG, POLR1C, POLR1D, POLR3A, POLR3B, POMGNT1, POMGNT2, POMK, POMT1, POMT2, PORCN, POU1F1, PPM1B, PPP2R2B, PPT1,
PQBP1, PRCD, PRDM16, PREPL, PRF1, PRICKLE1, PRICKLE2, PRKAR1A, PRKCG, PRKRA, PRNP, PROK2, PROKR2, PROM1, PROP1, PRPF3, PRPF31, PRPF4, PRPF6, PRPF8, PRPH2, PRPS1, PRRT2, PSAP, PSEN1,
PSEN2, PSMB8, PTCH1, PTCHD1, PTDSS1, PTEN, PTPN11, PTPN22, PTS, PUS1, PYCR1, QDPR, RAB18, RAB27A, RAB39B, RAB3GAP1, RAB3GAP2, RAB40AL, RAD21, RAD51C, RAF1, RAI1, RANBP2, RAPSN, RARB,
RB1, RBBP8, RBM28, RBP3, RBPJ, RD3, RDH12, REEP1, RET, RFC2, RGR, RHO, RIPK4, RIT1, RLBP1, RMND1, RMRP, RNASEH2A, RNASEH2B, RNASEH2C, RNASET2, RNF213, RNF216, RNU4ATAC, ROBO3,
ROGDI, ROM1, ROR2, RP1, RP2, RP9, RPE65, RPGR, RPGRIP1, RPGRIP1L, RPS6KA3, RRM2B, RTEL1, RTTN, RUBCN, RXYLT1, SACS, SAG, SALL1, SAMHD1, SATB2, SBDS, SC5D, SCARB2, SCN1A,
SCN2A, SCN4A, SCN8A, SDCCAG8, SDHA, SDHAF1, SEC23A, SEMA3A, SEMA3E, SEMA4A, SEMA5A, SEPTIN9, SERPINI1, SETBP1, SETX, SF3B4, SH2B1, SHANK3, SHH, SHOC2, SIGMAR1, SIL1, SIM1, SIX3, SIX6,
SKI, SKIC3, SLC12A6, SLC16A1, SLC16A2, SLC17A5, SLC19A3, SLC20A2, SLC22A5, SLC25A13, SLC25A15, SLC25A19, SLC25A20, SLC25A4, SLC26A4, SLC29A3, SLC2A1, SLC2A10, SLC30A10, SLC39A4, SLC3A1, SLC46A1, SLC52A2, SLC52A3, SLC5A5,
SLC6A19, SLC6A5, SLC6A8, SLC7A14, SLC9A6, SLITRK1, SLX4, SMAD4, SMARCA2, SMARCA4, SMARCB1, SMARCE1, SMC1A, SMC3, SMOC1, SMS, SNAI2, SNAP29, SNCA, SNCB, SNRNP200, SNRPN, SNX10, SNX3, SOBP,
SOD1, SOS1, SOST, SOX10, SOX11, SOX2, SOX3, SPART, SPAST, SPATA7, SPG11, SPG21, SPG7, SPINK5, SPR, SPRY4, SPTBN2, SRCAP, SRPX2, ST3GAL5, STAT4, STIM1, STRA6, STS, STUB1,
STXBP1, SUCLA2, SUMF1, SURF1, SYN1, SYNGAP1, SYNJ1, SYP, SYT14, TACR3, TAF2, TARDBP, TAT, TBC1D20, TBCE, TBL2, TBP, TBX1, TBX2, TBX4, TBXAS1, TCF12, TCF4, TCIRG1, TCN2,
TCOF1, TCTN1, TCTN2, TCTN3, TECPR2, TERC, TERT, TFAP2A, TFAP2B, TG, TGFB1, TGM1, TGM6, THAP1, THPO, THRA, TIMM8A, TINF2, TLR4, TMCO1, TMEM138, TMEM216, TMEM231, TMEM237, TMEM67,
TMEM70, TNFSF11, TNFSF4, TOPORS, TOR1A, TP53, TP63, TPK1, TPO, TPP1, TREM2, TREX1, TRIM32, TRIM37, TRPS1, TSC1, TSC2, TSFM, TSHR, TSPAN7, TTBK2, TTC19, TTC8, TTPA, TTR,
TUB, TUBB4A, TUBGCP6, TULP1, TWIST1, TWNK, TYROBP, UBA1, UBE2A, UBE3A, UBE3B, UBQLN2, UBR1, UFD1, UGT1A1, UMPS, UPB1, UPF3B, UQCC2, UROD, USB1, USH1C, USH1G, USH2A, USP9X,
VAMP1, VCP, VHL, VIPAS39, VLDLR, VPS13A, VPS13B, VPS33B, WAS, WASHC5, WDPCP, WDR11, WDR45, WDR81, WFS1, WIPF1, WNT5A, WRAP53, WT1, WWOX, XPA, XYLT1, YAP1, YARS2, YWHAE,
ZBTB20, ZBTB24, ZC4H2, ZDHHC15, ZDHHC9, ZEB2, ZFP90, ZFYVE26, ZNF365, ZNF41, ZNF423, ZNF513, ZNF592, ZNF674, ZNF711, ZNF81
